varicocele
Homo sapiens, Rat Genome Database disease ontology annotations

A condition characterized by the dilated tortuous veins of the SPERMATIC CORD with a marked left-sided predominance. Adverse effect on male fertility occurs when varicocele leads to an increased scrotal (and testicular) temperature and reduced testicular volume.

Identifier: DOID:12337
Synonyms: scrotal varices; Varicoceles
Parent terms: is a vascular disease; is a male reproductive system disease; is a pelvic varices
Evidence codes: IAGP association of genotype and phenotype; IEP expression pattern; ISO sequence orthology

Genes annotated directly (12):
- CASP3 (caspase 3): ISO PMID:19145435
- CASP9 (caspase 9): ISO PMID:19145435
- EHMT1 (euchromatic histone lysine methyltransferase 1): IAGP from ClinVar PMID:25741868
- FAS (Fas cell surface death receptor): ISO PMID:16616089
- HIF1A (hypoxia inducible factor 1 subunit alpha): ISO PMID:25095617
- HMOX1 (heme oxygenase 1): severity, IEP PMID:15878918
- HSP90AA1 (heat shock protein 90 alpha family class A member 1): treatment, ISO PMID:36644941
- HSPD1 (heat shock protein family D (Hsp60) member 1): ISO PMID:15804863
- IL1A (interleukin 1 alpha): ISO PMID:16616101
- IL1B (interleukin 1 beta): ISO PMID:16616101
- PDCD10 (programmed cell death 10): ISO PMID:19647235
- TSC2 (TSC complex subunit 2): IAGP from ClinVar PMID:25741868
